positive regulation of receptor-mediated endocytosis involved in cholesterol transport
Canis lupus familiaris, Gene Ontology annotations

Any process that activates or increases the frequency, rate or extent of receptor-mediated endocytosis involved in cholesterol transport.

Identifier: GO:1905602
Synonyms: up regulation of receptor-mediated endocytosis involved in cholesterol transport; up-regulation of receptor-mediated endocytosis involved in cholesterol transport; upregulation of receptor-mediated endocytosis involved in cholesterol transport
Parent terms: is a positive regulation of intracellular cholesterol transport; is a positive regulation of receptor-mediated endocytosis
Regulates: positively regulates receptor-mediated endocytosis involved in cholesterol transport
Aspect: biological process
Evidence codes: IEA electronic annotation

Genes annotated directly: involved in, IEA (4):
- A0A8I3S7N3
- ANXA2 (annexin A2)
- LDLRAP1 (low density lipoprotein receptor adaptor protein 1)
- LOC100687983 (annexin A2-like)
